serine-tRNA ligase activity
Escherichia coli K-12, Gene Ontology annotations

Catalysis of the reaction: ATP + L-serine + tRNA(Ser) = AMP + diphosphate + L-seryl-tRNA(Ser). Also catalyzes the formation of L-seryl-tRNA(Sec) from tRNA(Sec), the special tRNA for selenocysteine.

Identifier: GO:0004828
Synonyms: seryl-tRNA synthetase activity
Parent terms: is a aminoacyl-tRNA ligase activity
Aspect: molecular function
Evidence codes: IBA biological aspect of ancestor; IDA direct assay; IEA electronic annotation

Genes annotated directly (1):
- serS (serine--tRNA ligase): enables, IDA PMID:4906848; IDA PMID:7537870; IEA; IBA
